Organism: Homo sapiens
Source: Human Phenotype Ontology gene annotations

Genes with this phenotype in their diseases (1):
- ATP6V1B1 (ATPase H+ transporting V1 subunit B1): renal tubular acidosis, distal, 2, with progressive sensorineural hearing loss (OMIM:267300, 3/3)

Phenotype: Alkaline urine
Urine pH of 8 or higher.
Identifier: HP:0032944
Parent terms: is a Abnormal urine pH
